# phospholipase C activator activity

Organism: Mus musculus
Source: Gene Ontology annotations
Aspect: molecular function
Evidence codes: IEA electronic annotation; ISO sequence orthology

Binds to and increases the activity of the enzyme phospholipase C.

Genes annotated directly (4):
- Pdgfrb (platelet derived growth factor receptor, beta polypeptide): enables, IEA; ISO
- Dlc1 (deleted in liver cancer 1): enables, ISO
- Hras (Hras proto-oncogene, GTPase): enables, IEA; ISO
- Pdgfra (platelet derived growth factor receptor, alpha polypeptide): enables, IEA; ISO

Identifier: GO:0160185
Parent terms: is a phospholipase activator activity
